Transcription factor: ZBTB24 (zinc finger and BTB domain containing 24)
Species: Homo sapiens
Database: ChEA3 tissue library, retina
Content: genes co-expressed with the factor in samples of this tissue

Co-expressed genes (300):
KIAA0825, CCDC146, FBXL13, GPR75, ETFBKMT, ALG10B, GRM5, SCLT1, ZNF525, PCCA, TMEM67, LYST, HACE1, DNAAF11, KIF27, ZFAND4, MYO5B, PIWIL4, OMA1, KLHL18, CD47, SLC25A33, DHTKD1, NEK10, BBS9,
DPY19L1P1, GSAP, RPS6KA6, CCSER1, ZBTB11, VPS13D, MFSD11, UBE2W, TMEM232, ACSL6, DRC9, PEX1, LNPEP, SYDE2, BRD10, RP11-481A20.10, FSBP, BBS5, C1QTNF3, DPY19L2P2, KHDRBS2, EYS, AGTPBP1, GPATCH11, ZNF639,
DYNC2H1, IGSF11, SAMD15, LIN7C, DNHD1, ATF7IP2, AC026348.1, ZNF394, JAK2, RPGRIP1, RP11-379K17.9, ASAH2B, TTC33, LRRIQ1, GRK4, C11orf71, CEP44, ARHGAP12, RALGAPA1, CAMSAP1, PARGP1, RBSN, ARHGAP10, PCSK1, ZNF441,
TMEM220, LRRC8B, RAD54B, RNF170, CASP8AP2, CSPP1, STPG2, CFAP263, FAM171B, CFAP65, EXOC8, NPHP1, LRRC34, TIGD4, RSBN1L, BLTP3B, TASP1, SSX2IP, FSD1L, EML6, RP11-206L10.8, MAP3K1, THSD7B, MC4R, SLC1A2,
ABHD17B, ARFGEF1, CATSPERT, PCDH15, MYNN, DNAJB14, RP11-632K20.7, RIMS2, CFAP91, PER2, SFMBT2, IMPG2, EXOC6, AL356053.1, KLHDC1, ARL13B, PRDM5, SENP6, CCDC7, ZNF800, SV2B, FBXL17, YPEL2, CDKL4, GAN,
SCAF8, CDK13, ABCA4, WDR20, WDR17, RP1, FGD4, XIAP, GABRA1, FAM169A, GPR160, KRT8P46, UBR3, USH2A, NDUFS1, ZZZ3, PGGT1B, CADM2, TMEM196, AKAP9, LRRC39, SLC4A7, HYCC2, ZNF782, ICA1L,
SLC4A10, VWA8, ZKSCAN5, RANBP17, HOOK1, BMS1P7, SLC25A16, CROT, THAP5, PNRC1, RP11-346J10.2, PPP3R1, TRPC1, CCSAP, RNF180, CCDC66, PRKD3, NEK4, FAM185BP, CC2D2A, ANKAR, ABCA10, PRELID2, ULK4, ZBTB43,
CCDC62, PPM1J, LL0XNC01-16G2.1, RIMS1, LRRC37A15P, DISC1, ITPR2, IFT38, CNNM4, MRPL50, VPS50, RBP3, MTPAP, RHBDD1, WDR7, TBC1D12, PIK3R4, RP4-791K14.2, AKR1E2, SAG, CEP112, AHI1, MLH3, MTMR7, GIN1,
PLCH2, AIPL1, SERF1A, HECTD1, MAN1A2, EML5, ANO2, TSNAX, LNP1, LRGUK, TMED8, OR5P2, PTPN4, ENO1P4, GABRG1, SYT14, GAD2, UNC119, TSGA10, SNRK, TMEM237, APPL1, ZC3H6, MED12L, DDB1,
BBS7, RP11-141C7.2, SERINC4, TRAJ23, VEZT, RNGTT, ZRANB1, ELSPBP1, ARMC2, ZC3H10, BCO2, GUCY2F, FGGY, KCNA5, PHLPP2, GNB1, KIAA1614, PDE6A, RO60, NTM, ZNF544, CTD-3092A11.3, HMGN1P7, WAPL, DGKE,
SYNPR, PTPN13, B3GALT4, FSTL5, MARCHF1, FMN1, HSPA4L, CHD9, RAPGEF4, MXD1, AC072061.2, LIFR, EPB41L5, CEP70, CDC14A, TMEM215, SNX29, BTBD8, HIPK3, TRAJ7, PIH1D2, ZPBP, WDR47, ELOVL4, ECEL1,
PPP1R9A, TLCD5, SMU1, C1orf141, KLHL24, FAIM, CACNA1F, PLA2G12B, ZNF91, CPLX4, ANKRD42, TAOK3, SCAPER, AL513412.1, SDHAP1, ZNF791, NKIRAS1, TULP4, DNAH2, CTC-344H19.6, ATR, SOWAHA, SP4, ZFAT, PRPH2
